GO0050672 negative regulation of lymphocyte proliferation
Homo sapiens, miEAA, miRWalk GO mature

microRNAs (5):
- hsa-miR-181c-5p
- hsa-miR-339-5p
- hsa-miR-484
- hsa-miR-148b-3p
- hsa-miR-128-3p
